# Cryptosporidiosis

Organism: Homo sapiens
Source: Enrichr library Rare Diseases AutoRIF ARCHS4 Predictions
Set type: genes associated with a disease
Resource: https://amp.pharm.mssm.edu/geneshot/

Genes (200):
ABCD1 ACOD1 ACP2 ACP5 ACSL1 ADA2 ADORA2A ADPRH AMPD3 AP5B1 AQP9 ARAP1 ARHGAP31 ARHGEF11 BCL3 C1QA C1QC C2 C3AR1 C5AR1 CAPG CASP5 CCR1 CCR5 CCRL2
CD14 CD163 CD274 CD4 CD40 CD68 CEBPB CH507-9B2.1 CHMP4B CHST15 CMPK2 COXFA4L3 CREG1 CSF1R CTSB CTSD CTSH CTSS CTSZ CXCL16 CXCL3 CYP27A1 DHX58 DRAM1 EFHD2
EHD1 ELF4 ELL EMILIN2 EPOP FCER1G FCGRT FLVCR2 FOLR2 FTL GAA GBP2 GK GM2A GPR132 GPR84 GRAMD1A GRINA GRN HCK HELZ2 HEXB HLA-A ICAM1 IER3
IFI30 IFIH1 IFIT3 IFNGR2 IL10RA IL13RA1 IL15RA IL1B IL1RN IL27 INSIG1 IRAK2 IRF5 ISY1-RAB43 ITGAX KCNQ1 KMO LACTB LAMP1 LAP3 LAPTM5 LGALS9 LGMN LILRB1 LILRB2
LILRB3 LILRB4 LILRB5 LITAF LY96 LYN MAN2B1 MAPKAPK2 METRNL MGAT1 MMP19 MMP9 MOB3C MSC MYO9B NCF2 NFKB1 NFKB2 NFKBIE NINJ1 NIPAL4 NOD2 NPC2 NPL NR1H3
NUCB1 OASL OGFR OSCAR PARP12 PFKFB3 PIK3AP1 PIK3R5 PILRA PIM3 PLAUR PLEKHO2 PPIF PRKCD PSAP PTPN1 RAB20 RAB35 RAB5C RAB7B RASSF4 RELB RHOG RIPK1 RNASE1
RNF19B RPS6KA1 SBNO2 SECTM1 SELENOP SIGLEC1 SIGLEC9 SIRPA SLAMF1 SLAMF7 SLC15A3 SLC2A6 SLC43A2 SLC43A3 SLCO2B1 SOCS1 SOCS3 SOD2 SPHK1 SPI1 SPSB1 SQOR SRC STAB1 STK40
STX11 STXBP2 TAP1 TCIRG1 TICAM1 TLR2 TLR8 TMBIM1 TMEM127 TNF TNFAIP2 TNFRSF14 TNFRSF1B TNIP1 TOM1 TPP1 TRAF1 TRIM25 TYMP TYROBP UNC93B1 VASP VSIG4 XXBAC-BPG116M5.17 ZC3H12A
